PMC10168696-elife-81370.nxml--Cord UP And Flow UP
Homo sapiens, Enrichr library Rummagene signatures

Study: PMC10168696
Set type: gene sets mined from supplementary tables of open-access papers
Resource: https://rummagene.com/

Labelled up (30):
- ANGPTL1 (angiopoietin like 1)
- AQP1 (aquaporin 1 (Colton blood group))
- CMKLR1 (chemerin chemokine-like receptor 1)
- CRISPLD2 (cysteine rich secretory protein LCCL domain containing 2)
- CTNNA3 (catenin alpha 3)
- DLL1 (delta like canonical Notch ligand 1)
- ELN (elastin)
- FBLN2 (fibulin 2)
- FGF18 (fibroblast growth factor 18)
- GLIS3 (GLIS family zinc finger 3)
- HIPK3 (homeodomain interacting protein kinase 3)
- IGFBP5 (insulin like growth factor binding protein 5)
- ITPR1 (inositol 1,4,5-trisphosphate receptor type 1)
- JPH4 (junctophilin 4)
- KLF4 (KLF transcription factor 4)
- MMP24 (matrix metallopeptidase 24)
- MMRN2 (multimerin 2)
- NTN1 (netrin 1)
- PARM1 (prostate androgen-regulated mucin-like protein 1)
- PLCB4 (phospholipase C beta 4)
- PLPP3 (phospholipid phosphatase 3)
- PTPN13 (protein tyrosine phosphatase non-receptor type 13)
- RAMP3 (receptor activity modifying protein 3)
- SMOC2 (SPARC related modular calcium binding 2)
- SRL (sarcalumenin)
- ST8SIA6 (ST8 alpha-N-acetyl-neuraminide alpha-2,8-sialyltransferase 6)
- STOM (stomatin)
- TEK (TEK receptor tyrosine kinase)
- TNXA (tenascin XA (pseudogene))
- TNXB (tenascin XB)
